microRNA set: Ormdl3
Species: Mus musculus
Database: miEAA, NPInter mature

microRNAs (24):
mmu-miR-106a-5p, mmu-miR-106b-3p, mmu-miR-17-3p, mmu-miR-1892, mmu-miR-1971, mmu-miR-1981-5p, mmu-miR-20a-3p, mmu-miR-20b-3p, mmu-miR-291a-3p, mmu-miR-294-3p, mmu-miR-295-3p, mmu-miR-302a-3p, mmu-miR-302b-3p, mmu-miR-302d-3p, mmu-miR-34a-5p, mmu-miR-34b-3p, mmu-miR-34c-3p, mmu-miR-377-3p, mmu-miR-449a-5p, mmu-miR-449b, mmu-miR-449c-5p, mmu-miR-6383, mmu-miR-673-3p, mmu-miR-93-3p
